regulation of superoxide metabolic process
Homo sapiens, miEAA, miRPathDB GO Biological process mature

microRNAs (4):
- hsa-miR-1-3p
- hsa-miR-133b
- hsa-miR-146a-5p
- hsa-miR-574-3p
